Organism: Homo sapiens
Source: Harmonizome dataset HuGE Navigator Gene-Phenotype Associations
Set type: phenotype
Association: gene-phenotype associations by automated GWAS curation
Measurement: genetic association by text-mining

Genes (95):
A2M, A2ML1, ABCD1, ACE, ADIRF, AGER, AIF1, ALG10, ANGPT4, APOE, APOO, APP, AQP10, B4GALT1, BMS1, BRD2, BTN3A2, C12orf57, CA9, CAMK2G, CCDC167, CCDC22, CCND3, CCNY, CD5L,
CFP, CH25H, CLPTM1L, CNTFR, COL11A2, COL6A1, COL6A2, CPB2, CR1, CSPG4, CST8, CYP11B2, CYP2C18, CYP46A1, DAB2, DXO, EFNA3, ENO2, FOCAD, FRS3, FTCD, GATA1, GCM1, GHR, GRPR,
HLA-DRA, IL1A, IL33, ITGA2, JAG1, JCAD, KRT8, LINC00654, LRP1, METTL25B, MMP9, MTPAP, MYO10, MYORG, OLR1, P3H3, PCNT, PDLIM1, PHF1, PI4KB, PITX3, PON1, PTMS, PTPN6, PYGB,
RRP1, SERPINA3, SIGMAR1, SIT1, SLC17A1, SLC18A3, SLC6A12, SNX5, SSX1, TAF8, TAPBPL, TFF2, TGFB1, TMEM217, TNFRSF6B, TNXB, TSPAN9, VEGFA, VWA7, ZRSR2

Gene list: Cerebral Amyloid Angiopathy
An amyloidosis where amyloid protein progressively deposits in cerebral blood vessel walls with subsequent degenerative vascular changes that usually result in spontaneous cerebral hemorrhage, ischemic lesions and progressive dementia. (Human Disease Ontology, DOID_9246)
